Gene set: quinone biosynthetic process
Species: Homo sapiens
Database: Harmonizome dataset GO Biological Process Annotations 2025
Description: The chemical reactions and pathways resulting in the formation of quinone. (Gene Ontology, GO_1901663)
Link: http://amigo.geneontology.org/amigo/term/GO:1901663
Set type: biological process
Association: gene-biological process associations from curated gene annotations
Measurement: association by literature curation

Genes (15):
COQ2, COQ3, COQ4, COQ5, COQ6, COQ7, COQ8A, COQ8B, COQ9, NDUFA9, PDSS1, PDSS2, RTN4IP1, STARD7, UBIAD1
